Organism: Sus scrofa
Source: Gene Ontology annotations
Aspect: cellular component
Evidence codes: IBA biological aspect of ancestor; IEA electronic annotation

Genes annotated directly (2):
- RAD21: part of, IBA
- SMC3 (structural maintenance of chromosomes 3): part of, IEA

Genes annotated directly: part of, IBA; IEA (4):
REC8, SMC1A, SMC1B, STAG3

GO term: meiotic cohesin complex
A cohesin complex that mediates sister chromatid cohesion during meiosis; has a subunit composition distinct from that of the mitotic cohesin complex.
Identifier: GO:0030893
Parent terms: is a cohesin complex
